Organism: Caenorhabditis elegans
Source: WormBase anatomy annotations

Genes expressed here (1):
- pha-4 (Defective pharyngeal development protein 4): WBPaper00057339

Structure: arc post VL
Embryonic cell of pedigree ABalpaappap, interface between pharynx and hypodermis, form anterior part of the buccal cavity.
Identifier: WBbt:0004568
Synonyms: ABalpaappap
Parent terms: is a posterior arcade cell; is a embryonic cell
